# SRP14

Organism: Homo sapiens
Source: miEAA, NPInter precursor

microRNAs (2):
hsa-mir-196a-2, hsa-mir-206
